Organism: Mus musculus
Source: miEAA, miRTarBase mature

microRNAs (4):
- mmu-miR-185-5p
- mmu-miR-3473a
- mmu-miR-741-3p
- mmu-miR-882

microRNA set: Dkk1
